cellular amino acid metabolic process (GO:0006520)
Drosophila melanogaster, FlyEnrichr library GO Biological Process GeneRIF Predicted zscore

Set type: genes predicted for the term from their co-expression with genes already linked to it

Genes (9):
CoRest Cep135 CtBP tgo sstn Caf1-55 pzg Prp40 Chro
